Transcription factor: ZBED2 (zinc finger BED-type containing 2)
Species: Homo sapiens
Database: ChEA3, Enrichr query co-occurrence library
Content: the 300 genes that most often appear with the factor in gene lists submitted for enrichment analysis

Co-occurring genes (298):
CXCL10, CPA4, FGFBP1, EGR1, ALDH1A3, LAMC2, AURKB, CNTN1, FOS, DUSP6, CXCL8, BHLHE40, CXCL1, CSTB, PTGS2, CCL20, FOSL1, THBS1, CCN1, PXDN, S100A2, GJB2, ANXA3, LAMP3, MMP1,
RGS2, SLPI, IL6, GPRC5A, LAMB3, RRM2, IFI44L, FOSB, IL1B, ANXA1, DUSP4, UPP1, AREG, EMP1, CXXC1, ADM, SLC7A5, INHBA, EHF, KRT6A, NT5E, VCAN, IFI6, ADRB2, DKK1,
KLF4, PHLDA1, PLAU, CAV1, IL7R, LCN2, S100A9, EREG, OASL, BIRC3, HBEGF, DLGAP5, CDC20, CCN2, LAMA4, IFI27, ISG15, SGK1, KRT17, ADAMTS1, NMU, CXCL2, KRT15, DUSP5, HOOK2,
G0S2, IFI44, TOP2A, IER3, S100P, APOBEC3B, MMP9, SAMD9, REXO2, RSAD2, ADAM19, S100A8, KRT19, MX1, ANGPTL4, SERPINE1, TMPRSS4, AKAP12, DDIT4, PBK, ARL4C, SERPINB2, KLK10, LIPG, EGR2,
COL1A1, NETO2, PRDM1, TINAGL1, HMMR, KIF20A, COL17A1, TNFAIP3, EDN1, MLF2, EGR3, IFIT3, TGM2, AMIGO2, CEMIP, CCNA2, IFIT1, GINS1, MPZL2, MALL, ZFP36, MMP10, ANKRD22, KRT80, OAS3,
AHNAK2, PI3, ITGA2, GZMB, FN1, CCNB1, IL32, SLC7A11, PLK2, CSTA, DSG3, CEP55, LIF, DTL, GBP1, CDC6, TGFBI, PMEPA1, KRT23, SMIM29, TNFRSF9, ZWINT, CDKN1A, ATF3, GPR87,
DUSP12, TCN1, IL1A, DSC3, TPX2, OAS1, SERPINB5, HOOK1, IGFBP3, CLDN1, LGALS13, CDKN3, KLK7, KLF6, BCL2A1, EFEMP1, PMAIP1, PRSS23, E2F8, PLAT, CYP1B1, S100A11P1, S100A4, IGFBP6, CLIC3,
TFPI2, PLAUR, ANLN, BIRC5, KIF14, NCF2, MKI67, FGFR1, TK1, KLK6, MT2A, CKS2, ID1, TNFSF10, PTHLH, CCL2, TRIP13, H1-2, CD274, JUN, HSD17B2, ISG20, CA2, HAS3, NDC80,
ALDH1A1, KIF11, NFE2L3, CDH15, NDRG1, TNFRSF21, BMP2, KRT7, CXCL9, CDK1, NFKBIZ, TXNIP, COL12A1, MRTFA, UBE2C, MYC, MELK, CXCL11, CXCL13, PPARG, ACSL1, MGLL, JUNB, AURKA, OLR1,
GDF15, CTHRC1, TTK, CRYAB, SOCS2, TP63, MMP7, EPHA2, MYEOV, CRABP2, GPX3, NELL2, LMNB1, NCOA3, CHEK2, TYMS, DLEC1, ADGRF1, SLC2A3, KCNN4, KRT14, SDC4, CLCA2, CXCL3, AKR1B10,
SOX9, MAMDC2, CEBPD, STAT1, HJURP, SLC27A2, FABP5P1, AKR1C3, DDX60, IL18, TGFBR3, SQLE, NUF2, GNG11, CAVIN2, ASPM, GPAT3, CCL5, PTP4A3, DDR2, SULF2, LRP8, CTPS1, VSNL1, PCLAF,
UBE2T, XAF1, BUB1B, SEMA3C, SCEL, CXCR4, APOD, CEACAM6, SERPINE2, ASF1B, SACK1A, HMOX1, EPSTI1, CD55, DPP4, POLE2, SACK1D, IL1RN, KIF2C, SERPINB3, COL5A2, TGFA, PRC1
